Serine palmitoyltransferase complex subunits
Homo sapiens, HGNC gene groups

The first step of de novo sphingolipid biosynthesis is catalyzed by the serine palmitoyltransferase (SPT) complex, which uses serine and palmitoyl-coenzyme A (CoA) as substrates to produce an 18-carbon sphingoid base. The constitutive SPT complex is a multi-subunit complex most commonly consisting of two large subunits, SPTLC1 and SPTLC2, and one or more small subunits (SPTSSA/SPTSSB) and the ORMDL regulatory subunits. By far the most abundant sphingolipids incorporate the 18-carbon dihydrosphingosine (DHS), of which the fatty chain includes the 16 carbons from palmitate plus 2 carbons from serine. Substitution of SPTLC2 with the inducible isoform SPTLC3 causes production of alternative sphingoid bases. References: PMID:40548458, PMID:39661520.

Identifier: HGNC group 3602
Child terms with annotated genes: Serine palmitoyltransferase long chain base subunits (SPTLC) (3); Serine palmitoyltransferase small subunits (SPTSS) (2); ORMDL sphingolipid biosynthesis regulators (ORMDL) (3)

Serine palmitoyltransferase long chain base subunits (SPTLC) (3):
SPTLC1 SPTLC2 SPTLC3

Serine palmitoyltransferase small subunits (SPTSS) (2):
- SPTSSA (serine palmitoyltransferase small subunit A)
- SPTSSB (serine palmitoyltransferase small subunit B)

ORMDL sphingolipid biosynthesis regulators (ORMDL) (3):
ORMDL1 ORMDL2 ORMDL3
